phosphatidylinositol phosphate 5-phosphatase activity
Danio rerio, Gene Ontology annotations

Catalysis of the removal of the 5-phosphate group of a phosphatidylinositol phosphate.

Identifier: GO:0034595
Synonyms: phosphoinositide 5-phosphatase activity; polyphosphoinositol lipid 5-phosphatase activity
Parent terms: is a phosphatidylinositol phosphate phosphatase activity
Child terms with annotated genes: phosphatidylinositol-4,5-bisphosphate 5-phosphatase activity (8); phosphatidylinositol-3,4,5-trisphosphate 5-phosphatase activity (8); phosphatidylinositol-3,5-bisphosphate 5-phosphatase activity (1); phosphatidylinositol-5-phosphate phosphatase activity (1)
Aspect: molecular function
Evidence codes: IDA direct assay; IEA electronic annotation

Genes annotated directly (3):
- inpp5b (inositol polyphosphate-5-phosphatase B): enables, IEA
- ocrl (OCRL inositol polyphosphate-5-phosphatase): enables, IEA
- synj1 (synaptojanin 1): enables, IDA PMID:15470129

Further genes annotated to more specific terms (10):
- ptpmt1 (protein tyrosine phosphatase mitochondrial 1)
- inppl1b (inositol polyphosphate phosphatase-like 1b)
- inpp5e (inositol polyphosphate-5-phosphatase E)
- inpp5jb (inositol polyphosphate-5-phosphatase Jb)
- inppl1a (inositol polyphosphate phosphatase like 1a)
- inpp5d (inositol polyphosphate-5-phosphatase D)
- inpp5ja (inositol polyphosphate-5-phosphatase Ja)
- inpp5ka (inositol polyphosphate-5-phosphatase Ka)
- fig4a (FIG4 phosphoinositide 5-phosphatase a)
- inpp5kb (inositol polyphosphate-5-phosphatase Kb)
